Disease: Familial or sporadic hemiplegic migraine
Species: Homo sapiens
Database: Orphanet rare diseases and associated genes
Description: A rare variety of migraine with aura characterized by the presence of a motor weakness during the aura. There are two main forms depending on the familial history: patients with at least one first- or second-degree relative who has aura including motor weakness have familial hemiplegic migraine (FHM); patients without such familial history have sporadic hemiplegic migraine (SHM).
Identifier: ORPHA:569
Parent terms: is a Neurological channelopathy of the central nervous system due to a genetic sodium channel defect; is a Neurological channelopathy of the central nervous system due to a genetic calcium channel defect; is a Genetic central nervous system and retinal vascular disease; is a Rare genetic headache; is a Rare central nervous system and retinal vascular disease; is a Rare headache

Associated genes (4):
- ATP1A2 (ATPase Na+/K+ transporting subunit alpha 2): disease-causing germline mutation(s), PMID:20301562
- CACNA1A (calcium voltage-gated channel subunit alpha1 A): disease-causing germline mutation(s), PMID:20301562
- PRRT2 (proline rich transmembrane protein 2): disease-causing germline mutation(s), PMID:23077016 PMID:23077024 PMID:22845787
- SCN1A (sodium voltage-gated channel alpha subunit 1): disease-causing germline mutation(s), PMID:20301562
